nonsyndromic congenital nail disorder 3
Mus musculus, Alliance of Genome Resources disease annotations

A nonsyndromic congenital nail disorder that is characterized by white discoloration of the nails.

Identifier: DOID:0080081
Synonyms: LEUKONYCHIA TOTALIS AND/OR PARTIALIS; NDNC3; PLCD1-RELATED CONDITION
Parent terms: is a autosomal dominant disease; is a autosomal recessive disease; is a nonsyndromic congenital nail disorder; is a Leukonychia Totalis
Evidence codes: IEA electronic annotation

Associated genes (1):
- Plcd1 (phospholipase C, delta 1): implicated via orthology, IEA based on PLCD1 (Hsa)
